# DPH2

Organism: Homo sapiens
Source: Harmonizome dataset Pathway Commons Protein-Protein Interactions
Set type: interacting protein
Association: protein-protein associations from low-throughput or high-throughput protein-protein interaction data
Measurement: association by data aggregation

DPH2 homolog (S. cerevisiae). This gene is one of two human genes similar to the yeast gene dph2. The yeast gene was identified by its ability to complement a diphthamide mutant strain, and thus probably functions in diphthamide biosynthesis. Diphthamide is a post-translationally modified histidine residue present in elongation factor 2 (EF2) that is the target of diphtheria toxin ADP-ribosylation. Two transcript variants encoding different isoforms have been found for this gene. [provided by RefSeq, Jul 2008] (NCBI Entrez Gene Database, 1802)

Genes (4):
BAG3 HNF4A MMS19 UBC

Link: http://www.ncbi.nlm.nih.gov/gene/1802
